Organism: Homo sapiens
Source: miEAA, NPInter mature

microRNAs (22):
- hsa-miR-1272
- hsa-miR-708-3p
- hsa-miR-381-3p
- hsa-miR-433-3p
- hsa-miR-485-3p
- hsa-miR-126-3p
- hsa-miR-1322
- hsa-miR-1253
- hsa-miR-489-3p
- hsa-miR-2278
- hsa-miR-376c-3p
- hsa-miR-3139
- hsa-miR-573
- hsa-miR-338-3p
- hsa-miR-1255b-5p
- hsa-miR-1255a
- hsa-miR-4275
- hsa-miR-580-3p
- hsa-miR-16-2-3p
- hsa-miR-300
- hsa-miR-28-3p
- hsa-miR-1197

microRNA set: IGFBP1
